double-strand break repair via homologous recombination (GO:0000724)
Homo sapiens, miEAA, GO Annotations indirect mature

microRNAs (1193):
hsa-miR-6133, hsa-miR-4748, hsa-miR-4498, hsa-miR-1224-3p, hsa-miR-1249-5p, hsa-miR-4701-3p, hsa-miR-373-5p, hsa-miR-6720-5p, hsa-miR-19a-3p, hsa-miR-29a-3p, hsa-miR-125b-5p, hsa-miR-513b-5p, hsa-miR-365b-3p, hsa-miR-6797-3p, hsa-miR-6782-5p, hsa-miR-6887-5p, hsa-miR-548n, hsa-miR-5010-3p, hsa-miR-592, hsa-miR-6795-3p, hsa-miR-5579-3p, hsa-miR-4306, hsa-miR-214-5p, hsa-miR-3133, hsa-miR-6890-3p,
hsa-miR-29b-2-5p, hsa-miR-93-5p, hsa-miR-4793-5p, hsa-miR-186-5p, hsa-miR-3622b-3p, hsa-miR-92b-3p, hsa-miR-1271-3p, hsa-miR-185-5p, hsa-miR-619-5p, hsa-miR-3184-3p, hsa-miR-1253, hsa-miR-6830-5p, hsa-miR-5706, hsa-miR-766-3p, hsa-miR-676-5p, hsa-miR-1285-5p, hsa-miR-769-3p, hsa-miR-708-5p, hsa-miR-8062, hsa-miR-624-5p, hsa-miR-4321, hsa-miR-4694-5p, hsa-miR-34c-5p, hsa-miR-1225-3p, hsa-miR-3177-5p,
hsa-miR-586, hsa-miR-6797-5p, hsa-miR-6813-5p, hsa-miR-500a-5p, hsa-miR-548an, hsa-miR-4530, hsa-miR-92a-1-5p, hsa-miR-101-3p, hsa-miR-642a-5p, hsa-miR-5588-3p, hsa-miR-4430, hsa-miR-3692-3p, hsa-miR-548a-3p, hsa-miR-4487, hsa-miR-505-3p, hsa-miR-378i, hsa-miR-5047, hsa-miR-4478, hsa-miR-7854-3p, hsa-miR-4294, hsa-miR-6499-5p, hsa-miR-139-3p, hsa-miR-6879-3p, hsa-miR-1252-3p, hsa-miR-6893-5p,
hsa-miR-6838-5p, hsa-miR-4795-5p, hsa-miR-431-5p, hsa-miR-9500, hsa-miR-2392, hsa-miR-579-3p, hsa-miR-17-5p, hsa-let-7b-5p, hsa-miR-548t-3p, hsa-miR-4276, hsa-miR-4789-5p, hsa-miR-548b-3p, hsa-miR-4784, hsa-miR-492, hsa-miR-5681a, hsa-miR-6744-3p, hsa-miR-346, hsa-miR-2276-3p, hsa-miR-106a-5p, hsa-miR-4735-5p, hsa-miR-6767-3p, hsa-miR-548ah-3p, hsa-miR-3127-5p, hsa-miR-6775-3p, hsa-miR-6501-5p,
hsa-miR-185-3p, hsa-miR-6130, hsa-miR-3192-3p, hsa-miR-1-3p, hsa-miR-6873-3p, hsa-miR-6791-3p, hsa-miR-3658, hsa-miR-216a-3p, hsa-miR-4465, hsa-miR-4453, hsa-miR-543, hsa-miR-610, hsa-miR-513b-3p, hsa-miR-548aj-3p, hsa-miR-5694, hsa-miR-1293, hsa-miR-21-3p, hsa-miR-302b-5p, hsa-miR-6829-5p, hsa-miR-3666, hsa-miR-219a-2-3p, hsa-miR-6072, hsa-miR-95-5p, hsa-miR-4432, hsa-miR-5680,
hsa-miR-4443, hsa-miR-1295b-5p, hsa-miR-34b-3p, hsa-miR-6795-5p, hsa-miR-378c, hsa-miR-487a-3p, hsa-miR-4768-3p, hsa-miR-4268, hsa-miR-27b-3p, hsa-miR-6860, hsa-miR-5197-3p, hsa-miR-4651, hsa-miR-6826-3p, hsa-miR-514b-5p, hsa-miR-124-3p, hsa-miR-4296, hsa-miR-204-3p, hsa-miR-571, hsa-miR-4484, hsa-miR-138-1-3p, hsa-miR-329-3p, hsa-miR-377-3p, hsa-miR-8087, hsa-miR-210-3p, hsa-miR-3065-5p,
hsa-miR-7162-3p, hsa-miR-421, hsa-miR-652-3p, hsa-miR-4529-5p, hsa-miR-6502-3p, hsa-miR-6791-5p, hsa-miR-512-5p, hsa-miR-1913, hsa-miR-1236-5p, hsa-miR-23b-5p, hsa-miR-365b-5p, hsa-miR-149-3p, hsa-miR-4269, hsa-miR-297, hsa-miR-5001-5p, hsa-miR-520a-3p, hsa-miR-548bb-3p, hsa-miR-1237-5p, hsa-miR-379-5p, hsa-miR-454-3p, hsa-miR-5587-5p, hsa-miR-6086, hsa-miR-548aq-3p, hsa-miR-1207-5p, hsa-miR-3146,
hsa-miR-4688, hsa-miR-4635, hsa-miR-4284, hsa-miR-187-5p, hsa-miR-4524b-3p, hsa-miR-634, hsa-miR-4765, hsa-miR-5692a, hsa-miR-6770-5p, hsa-miR-1306-5p, hsa-miR-4740-3p, hsa-miR-302d-3p, hsa-miR-3184-5p, hsa-miR-4469, hsa-miR-6081, hsa-miR-6790-5p, hsa-miR-196b-5p, hsa-miR-6841-3p, hsa-miR-3152-5p, hsa-miR-6778-3p, hsa-miR-137-3p, hsa-miR-5590-3p, hsa-miR-99b-3p, hsa-miR-548at-3p, hsa-miR-18a-5p,
hsa-miR-4286, hsa-miR-6083, hsa-miR-3928-3p, hsa-miR-141-3p, hsa-miR-216b-5p, hsa-miR-433-5p, hsa-miR-378j, hsa-miR-370-3p, hsa-miR-218-5p, hsa-miR-596, hsa-miR-6512-5p, hsa-miR-6796-3p, hsa-miR-100-5p, hsa-miR-4761-5p, hsa-miR-511-3p, hsa-miR-4257, hsa-miR-6884-5p, hsa-miR-335-5p, hsa-miR-122b-3p, hsa-miR-548l, hsa-miR-876-3p, hsa-miR-23b-3p, hsa-miR-3606-3p, hsa-miR-138-5p, hsa-miR-6823-3p,
hsa-miR-548v, hsa-miR-6854-5p, hsa-miR-4489, hsa-miR-3120-5p, hsa-miR-661, hsa-miR-6755-3p, hsa-miR-10b-5p, hsa-miR-3713, hsa-miR-8085, hsa-miR-4500, hsa-miR-3616-5p, hsa-miR-3154, hsa-miR-7106-5p, hsa-miR-6800-3p, hsa-miR-877-5p, hsa-miR-26b-5p, hsa-miR-4689, hsa-miR-6743-5p, hsa-miR-6819-3p, hsa-miR-222-3p, hsa-miR-3155b, hsa-miR-6836-3p, hsa-miR-548aa, hsa-miR-5571-5p, hsa-miR-4315,
hsa-miR-6813-3p, hsa-miR-6765-3p, hsa-miR-6794-3p, hsa-miR-664b-3p, hsa-miR-548ay-3p, hsa-miR-449a, hsa-miR-23a-5p, hsa-miR-548s, hsa-miR-143-3p, hsa-miR-6851-5p, hsa-miR-409-3p, hsa-miR-20b-3p, hsa-miR-4727-3p, hsa-miR-544a, hsa-miR-6748-3p, hsa-miR-6894-5p, hsa-miR-550a-5p, hsa-miR-4666a-5p, hsa-miR-3617-3p, hsa-miR-5189-3p, hsa-miR-29b-3p, hsa-miR-541-3p, hsa-miR-1275, hsa-miR-3613-3p, hsa-miR-5699-3p,
hsa-miR-558, hsa-miR-3151-3p, hsa-miR-4492, hsa-miR-485-5p, hsa-miR-151a-3p, hsa-miR-497-5p, hsa-miR-302c-3p, hsa-miR-4695-5p, hsa-miR-570-5p, hsa-miR-4790-5p, hsa-miR-3175, hsa-miR-548ar-3p, hsa-miR-3065-3p, hsa-miR-7843-5p, hsa-miR-6858-3p, hsa-miR-1291, hsa-miR-1179, hsa-miR-548j-3p, hsa-miR-3672, hsa-miR-6506-5p, hsa-miR-6736-5p, hsa-miR-7847-3p, hsa-miR-497-3p, hsa-miR-6831-5p, hsa-miR-588,
hsa-miR-6780a-5p, hsa-miR-30c-1-3p, hsa-miR-4662a-5p, hsa-miR-1307-3p, hsa-miR-4692, hsa-miR-106b-5p, hsa-miR-7856-5p, hsa-miR-6840-5p, hsa-miR-4480, hsa-miR-6513-5p, hsa-miR-4421, hsa-miR-654-5p, hsa-miR-6727-3p, hsa-miR-526b-3p, hsa-miR-372-3p, hsa-miR-3156-3p, hsa-miR-4644, hsa-miR-545-3p, hsa-miR-4456, hsa-miR-5186, hsa-miR-486-3p, hsa-miR-6888-3p, hsa-miR-16-1-3p, hsa-miR-145-3p, hsa-miR-432-3p,
hsa-miR-3127-3p, hsa-miR-5583-3p, hsa-miR-551b-3p, hsa-miR-6729-3p, hsa-miR-6733-5p, hsa-miR-484, hsa-miR-6739-5p, hsa-miR-3665, hsa-miR-1343-3p, hsa-miR-4457, hsa-miR-6890-5p, hsa-miR-6508-3p, hsa-miR-5697, hsa-miR-6507-3p, hsa-miR-6832-5p, hsa-miR-30b-5p, hsa-miR-5011-5p, hsa-miR-3689a-3p, hsa-miR-5696, hsa-miR-920, hsa-miR-5091, hsa-miR-1267, hsa-miR-5003-3p, hsa-miR-6787-5p, hsa-miR-32-5p,
hsa-miR-4439, hsa-miR-1271-5p, hsa-miR-302c-5p, hsa-miR-6731-5p, hsa-miR-3149, hsa-miR-6862-5p, hsa-miR-6505-5p, hsa-miR-331-3p, hsa-miR-4292, hsa-miR-3167, hsa-miR-6779-5p, hsa-miR-4762-5p, hsa-miR-328-3p, hsa-miR-208b-3p, hsa-miR-6127, hsa-miR-4451, hsa-miR-6859-5p, hsa-miR-208a-3p, hsa-miR-142-5p, hsa-miR-504-3p, hsa-miR-493-3p, hsa-miR-3189-3p, hsa-miR-449b-3p, hsa-miR-1908-5p, hsa-miR-4667-3p,
hsa-miR-98-5p, hsa-miR-145-5p, hsa-miR-1200, hsa-miR-659-3p, hsa-miR-4742-3p, hsa-miR-3664-5p, hsa-miR-548o-3p, hsa-miR-552-3p, hsa-miR-943, hsa-miR-367-3p, hsa-miR-3139, hsa-miR-6500-5p, hsa-miR-1233-3p, hsa-miR-7154-3p, hsa-miR-508-5p, hsa-miR-206, hsa-miR-4534, hsa-miR-27b-5p, hsa-miR-6782-3p, hsa-miR-6088, hsa-miR-3920, hsa-miR-1264, hsa-miR-4436b-5p, hsa-miR-6719-3p, hsa-miR-4252,
hsa-miR-455-3p, hsa-miR-574-5p, hsa-miR-4638-5p, hsa-miR-548e-5p, hsa-miR-3976, hsa-miR-4649-3p, hsa-miR-6514-3p, hsa-miR-146a-5p, hsa-miR-8063, hsa-miR-3916, hsa-miR-605-5p, hsa-miR-5007-3p, hsa-miR-505-5p, hsa-miR-212-3p, hsa-miR-3689c, hsa-miR-5002-3p, hsa-miR-5571-3p, hsa-miR-4743-5p, hsa-miR-3927-3p, hsa-miR-365a-3p, hsa-miR-628-5p, hsa-miR-1229-3p, hsa-miR-889-3p, hsa-miR-378f, hsa-miR-4726-3p,
hsa-miR-6510-5p, hsa-miR-93-3p, hsa-miR-548x-5p, hsa-miR-4658, hsa-miR-561-5p, hsa-miR-625-3p, hsa-miR-103a-3p, hsa-miR-216a-5p, hsa-miR-4638-3p, hsa-miR-4423-5p, hsa-miR-5010-5p, hsa-miR-374a-3p, hsa-miR-4324, hsa-miR-30d-5p, hsa-miR-31-5p, hsa-miR-5580-3p, hsa-miR-6846-5p, hsa-miR-1273h-5p, hsa-miR-143-5p, hsa-miR-8055, hsa-miR-4691-3p, hsa-miR-4778-5p, hsa-miR-4709-3p, hsa-miR-383-5p, hsa-miR-5681b,
hsa-miR-3135b, hsa-miR-1207-3p, hsa-miR-4485-5p, hsa-miR-641, hsa-miR-338-3p, hsa-miR-4531, hsa-miR-4470, hsa-miR-141-5p, hsa-miR-5089-5p, hsa-miR-6799-5p, hsa-miR-3613-5p, hsa-miR-767-3p, hsa-miR-4525, hsa-miR-4533, hsa-miR-302e, hsa-miR-1250-3p, hsa-miR-3117-3p, hsa-miR-9-5p, hsa-miR-3941, hsa-miR-132-3p, hsa-miR-636, hsa-miR-1827, hsa-miR-4458, hsa-miR-7-5p, hsa-miR-940,
hsa-miR-5589-3p, hsa-miR-2114-3p, hsa-miR-2053, hsa-miR-6777-3p, hsa-miR-3185, hsa-miR-4311, hsa-miR-6075, hsa-miR-5087, hsa-miR-6073, hsa-miR-342-3p, hsa-miR-197-3p, hsa-miR-6501-3p, hsa-miR-6895-5p, hsa-miR-26a-5p, hsa-miR-4258, hsa-miR-224-3p, hsa-miR-193a-3p, hsa-miR-4668-3p, hsa-miR-221-3p, hsa-miR-96-3p, hsa-miR-1468-3p, hsa-miR-149-5p, hsa-miR-630, hsa-miR-4697-5p, hsa-miR-183-5p,
hsa-miR-129-5p, hsa-miR-8485, hsa-miR-4522, hsa-miR-3163, hsa-miR-32-3p, hsa-miR-561-3p, hsa-miR-4795-3p, hsa-miR-6827-5p, hsa-miR-5196-5p, hsa-miR-5006-3p, hsa-miR-1292-5p, hsa-miR-660-5p, hsa-miR-6507-5p, hsa-miR-6790-3p, hsa-miR-6077, hsa-miR-550a-3-5p, hsa-miR-3671, hsa-miR-4301, hsa-miR-412-3p, hsa-miR-874-5p, hsa-miR-203a-3p, hsa-miR-654-3p, hsa-miR-6768-3p, hsa-miR-522-3p, hsa-miR-122-5p,
hsa-miR-130a-3p, hsa-miR-5582-3p, hsa-miR-4463, hsa-miR-6883-5p, hsa-miR-501-5p, hsa-miR-616-5p, hsa-miR-6780b-5p, hsa-miR-6513-3p, hsa-miR-144-3p, hsa-miR-27a-5p, hsa-miR-764, hsa-miR-6504-3p, hsa-miR-2276-5p, hsa-miR-2115-5p, hsa-miR-1252-5p, hsa-miR-1909-3p, hsa-miR-568, hsa-miR-875-5p, hsa-miR-410-3p, hsa-miR-2113, hsa-miR-1237-3p, hsa-miR-548d-3p, hsa-miR-7977, hsa-miR-4271, hsa-let-7g-5p,
hsa-miR-4774-3p, hsa-miR-7151-3p, hsa-miR-6870-5p, hsa-miR-548f-5p, hsa-miR-520c-3p, hsa-miR-4322, hsa-miR-1281, hsa-miR-8078, hsa-miR-15b-5p, hsa-miR-6772-3p, hsa-miR-2054, hsa-miR-28-5p, hsa-miR-4756-3p, hsa-miR-548q, hsa-miR-4758-5p, hsa-miR-6877-3p, hsa-miR-4665-5p, hsa-miR-3663-3p, hsa-miR-4327, hsa-miR-3198, hsa-miR-513a-3p, hsa-miR-4476, hsa-miR-6817-3p, hsa-miR-483-3p, hsa-miR-1180-5p,
hsa-miR-28-3p, hsa-miR-6788-5p, hsa-miR-6867-5p, hsa-miR-6722-5p, hsa-let-7c-5p, hsa-miR-664a-5p, hsa-miR-548t-5p, hsa-miR-15a-5p, hsa-miR-6887-3p, hsa-miR-6888-5p, hsa-miR-422a, hsa-miR-3936, hsa-miR-142-3p, hsa-miR-2467-5p, hsa-miR-4435, hsa-miR-4729, hsa-miR-7161-5p, hsa-miR-3125, hsa-miR-1285-3p, hsa-miR-4789-3p, hsa-miR-5584-5p, hsa-miR-6085, hsa-miR-6793-3p, hsa-miR-3929, hsa-miR-3190-3p,
hsa-miR-3913-5p, hsa-miR-496, hsa-miR-765, hsa-miR-564, hsa-miR-6499-3p, hsa-miR-4683, hsa-miR-6776-3p, hsa-miR-3157-5p, hsa-miR-1294, hsa-miR-655-5p, hsa-miR-532-5p, hsa-miR-6792-5p, hsa-miR-6134, hsa-miR-4265, hsa-miR-580-5p, hsa-miR-7111-5p, hsa-miR-3170, hsa-miR-27a-3p, hsa-miR-7113-5p, hsa-miR-4309, hsa-miR-3174, hsa-miR-873-3p, hsa-miR-6516-5p, hsa-miR-4538, hsa-miR-3074-5p,
hsa-miR-25-5p, hsa-miR-6830-3p, hsa-miR-125a-3p, hsa-miR-323a-5p, hsa-miR-485-3p, hsa-miR-660-3p, hsa-miR-1247-3p, hsa-miR-371a-5p, hsa-miR-147a, hsa-miR-29a-5p, hsa-miR-210-5p, hsa-miR-4255, hsa-miR-590-3p, hsa-miR-744-3p, hsa-miR-3124-3p, hsa-miR-4310, hsa-miR-6069, hsa-miR-3140-3p, hsa-let-7f-5p, hsa-miR-4676-5p, hsa-miR-3194-3p, hsa-miR-4779, hsa-miR-551a, hsa-miR-498-5p, hsa-miR-7160-5p,
hsa-miR-6868-3p, hsa-miR-651-3p, hsa-miR-8083, hsa-miR-6783-3p, hsa-miR-6872-3p, hsa-miR-5589-5p, hsa-miR-6821-3p, hsa-miR-6722-3p, hsa-miR-8066, hsa-miR-888-5p, hsa-miR-8052, hsa-miR-4516, hsa-miR-125b-2-3p, hsa-let-7d-5p, hsa-miR-6848-5p, hsa-miR-1303, hsa-miR-6828-5p, hsa-miR-527, hsa-miR-3169, hsa-miR-7855-5p, hsa-miR-4293, hsa-miR-4728-5p, hsa-miR-181a-5p, hsa-miR-6824-3p, hsa-miR-548h-3p,
hsa-miR-4722-5p, hsa-miR-107, hsa-miR-4277, hsa-miR-4724-5p, hsa-miR-548aj-5p, hsa-miR-5688, hsa-miR-1277-5p, hsa-miR-548ag, hsa-miR-4645-3p, hsa-miR-891a-3p, hsa-miR-627-3p, hsa-miR-155-5p, hsa-miR-675-3p, hsa-miR-3150b-3p, hsa-miR-519d-3p, hsa-miR-6840-3p, hsa-miR-4427, hsa-miR-6882-5p, hsa-miR-192-5p, hsa-miR-6821-5p, hsa-miR-633, hsa-miR-219a-1-3p, hsa-miR-6891-3p, hsa-miR-513c-5p, hsa-miR-3159,
hsa-miR-939-3p, hsa-miR-6764-5p, hsa-miR-384, hsa-miR-4314, hsa-miR-584-3p, hsa-miR-548g-3p, hsa-miR-383-3p, hsa-miR-30c-2-3p, hsa-miR-4422, hsa-miR-3679-3p, hsa-miR-1228-3p, hsa-miR-4775, hsa-miR-7108-3p, hsa-miR-5698, hsa-miR-4770, hsa-miR-4514, hsa-miR-4433a-3p, hsa-miR-6855-5p, hsa-miR-6835-3p, hsa-miR-5689, hsa-miR-544b, hsa-miR-4511, hsa-miR-6834-3p, hsa-miR-6746-5p, hsa-miR-6769b-5p,
hsa-miR-466, hsa-miR-885-3p, hsa-miR-363-3p, hsa-miR-4755-5p, hsa-miR-4673, hsa-miR-4771, hsa-miR-4662b, hsa-miR-6090, hsa-miR-4504, hsa-miR-4772-3p, hsa-miR-6869-5p, hsa-miR-1323, hsa-miR-6715b-5p, hsa-miR-548ap-3p, hsa-miR-3652, hsa-miR-6825-5p, hsa-miR-518a-5p, hsa-miR-99a-5p, hsa-miR-4496, hsa-miR-153-5p, hsa-miR-3622a-3p, hsa-miR-3187-5p, hsa-miR-3681-3p, hsa-miR-4483, hsa-miR-451b,
hsa-miR-548av-5p, hsa-miR-3121-5p, hsa-miR-6785-5p, hsa-let-7e-5p, hsa-miR-1296-5p, hsa-miR-5001-3p, hsa-miR-548g-5p, hsa-miR-29c-3p, hsa-miR-4696, hsa-miR-597-5p, hsa-miR-519b-3p, hsa-miR-8073, hsa-miR-378a-3p, hsa-miR-4708-5p, hsa-miR-212-5p, hsa-miR-3934-5p, hsa-miR-6870-3p, hsa-miR-4757-5p, hsa-miR-6866-5p, hsa-miR-892b, hsa-miR-4761-3p, hsa-miR-6864-3p, hsa-miR-4481, hsa-miR-7978, hsa-miR-6792-3p,
hsa-miR-6849-3p, hsa-miR-6742-3p, hsa-miR-377-5p, hsa-miR-340-5p, hsa-miR-595, hsa-miR-2114-5p, hsa-miR-205-3p, hsa-miR-657, hsa-miR-548am-3p, hsa-miR-7156-3p, hsa-miR-890, hsa-miR-4295, hsa-miR-519a-3p, hsa-miR-3926, hsa-miR-148b-5p, hsa-miR-3160-3p, hsa-miR-30a-5p, hsa-miR-6771-5p, hsa-miR-6829-3p, hsa-miR-1206, hsa-miR-6808-5p, hsa-miR-615-3p, hsa-miR-3925-5p, hsa-miR-6500-3p, hsa-miR-193b-5p,
hsa-miR-186-3p, hsa-miR-4446-5p, hsa-miR-423-5p, hsa-miR-5197-5p, hsa-miR-6851-3p, hsa-miR-8054, hsa-miR-24-3p, hsa-miR-378d, hsa-miR-4678, hsa-miR-612, hsa-miR-3689d, hsa-miR-744-5p, hsa-miR-877-3p, hsa-miR-3925-3p, hsa-miR-6771-3p, hsa-miR-378h, hsa-miR-4299, hsa-miR-526b-5p, hsa-miR-491-3p, hsa-miR-5582-5p, hsa-miR-6879-5p, hsa-miR-375-3p, hsa-let-7i-5p, hsa-miR-1238-5p, hsa-miR-4633-3p,
hsa-miR-6863, hsa-miR-3667-3p, hsa-miR-548c-3p, hsa-miR-4477b, hsa-miR-6749-3p, hsa-miR-1909-5p, hsa-miR-6752-3p, hsa-miR-548f-3p, hsa-miR-6789-3p, hsa-miR-378a-5p, hsa-miR-374b-3p, hsa-miR-548k, hsa-miR-4766-5p, hsa-miR-876-5p, hsa-miR-3199, hsa-miR-1231, hsa-miR-5700, hsa-miR-1245a, hsa-miR-3190-5p, hsa-miR-3612, hsa-miR-34a-5p, hsa-miR-4680-3p, hsa-miR-8080, hsa-miR-19b-3p, hsa-miR-6876-5p,
hsa-miR-548z, hsa-miR-3187-3p, hsa-miR-6787-3p, hsa-miR-6878-5p, hsa-miR-3137, hsa-miR-548at-5p, hsa-miR-224-5p, hsa-miR-6502-5p, hsa-miR-3134, hsa-miR-500b-3p, hsa-miR-4639-3p, hsa-miR-580-3p, hsa-miR-450a-1-3p, hsa-miR-4745-5p, hsa-miR-6735-5p, hsa-miR-4803, hsa-miR-7703, hsa-miR-4749-3p, hsa-miR-374c-3p, hsa-miR-4263, hsa-miR-4488, hsa-miR-30e-5p, hsa-miR-6512-3p, hsa-miR-4512, hsa-miR-3155a,
hsa-miR-548az-3p, hsa-miR-1227-3p, hsa-miR-449b-5p, hsa-miR-3116, hsa-miR-493-5p, hsa-miR-371b-5p, hsa-miR-4632-5p, hsa-miR-5591-5p, hsa-miR-1289, hsa-miR-509-3p, hsa-miR-96-5p, hsa-miR-532-3p, hsa-miR-140-3p, hsa-miR-490-3p, hsa-miR-4763-3p, hsa-miR-2467-3p, hsa-miR-3675-3p, hsa-miR-6893-3p, hsa-miR-4701-5p, hsa-miR-4759, hsa-miR-378b, hsa-miR-3646, hsa-miR-548ae-3p, hsa-miR-8076, hsa-miR-569,
hsa-miR-1296-3p, hsa-miR-4510, hsa-miR-215-5p, hsa-miR-4650-3p, hsa-miR-548d-5p, hsa-miR-6734-3p, hsa-miR-3151-5p, hsa-miR-650, hsa-miR-3617-5p, hsa-miR-4782-5p, hsa-miR-6858-5p, hsa-miR-548az-5p, hsa-miR-4735-3p, hsa-miR-921, hsa-miR-548as-3p, hsa-miR-6760-5p, hsa-miR-329-5p, hsa-miR-548ai, hsa-miR-3144-3p, hsa-miR-570-3p, hsa-miR-320a-3p, hsa-miR-520b-3p, hsa-miR-202-3p, hsa-miR-154-5p, hsa-miR-20b-5p,
hsa-miR-573, hsa-miR-16-2-3p, hsa-miR-4448, hsa-miR-5682, hsa-miR-575, hsa-miR-4796-3p, hsa-miR-7-2-3p, hsa-miR-499a-5p, hsa-miR-18b-5p, hsa-miR-548ah-5p, hsa-miR-6816-3p, hsa-miR-6746-3p, hsa-miR-4647, hsa-miR-7973, hsa-miR-624-3p, hsa-miR-608, hsa-miR-548av-3p, hsa-miR-7158-3p, hsa-miR-1304-3p, hsa-miR-128-2-5p, hsa-miR-2909, hsa-miR-6823-5p, hsa-miR-935, hsa-miR-370-5p, hsa-miR-205-5p,
hsa-miR-4426, hsa-miR-3686, hsa-let-7c-3p, hsa-miR-4325, hsa-miR-539-3p, hsa-miR-585-5p, hsa-miR-30b-3p, hsa-miR-495-3p, hsa-miR-1301-3p, hsa-miR-6726-5p, hsa-miR-1262, hsa-miR-4698, hsa-miR-140-5p, hsa-miR-3153, hsa-miR-511-5p, hsa-miR-503-5p, hsa-miR-7110-3p, hsa-miR-1912-3p, hsa-miR-520f-3p, hsa-miR-221-5p, hsa-miR-367-5p, hsa-miR-613, hsa-miR-4747-5p, hsa-miR-892a, hsa-miR-301b-3p,
hsa-miR-3934-3p, hsa-miR-301a-3p, hsa-miR-4279, hsa-miR-4434, hsa-miR-6511a-5p, hsa-miR-6811-3p, hsa-miR-302d-5p, hsa-miR-20a-5p, hsa-miR-4499, hsa-miR-1203, hsa-miR-99a-3p, hsa-miR-4723-5p, hsa-miR-491-5p, hsa-miR-7975, hsa-miR-4672, hsa-miR-767-5p, hsa-miR-3122, hsa-let-7a-5p, hsa-miR-4653-3p, hsa-miR-1470, hsa-miR-3192-5p, hsa-miR-365a-5p, hsa-miR-4794, hsa-miR-324-5p, hsa-miR-7851-3p,
hsa-miR-6764-3p, hsa-miR-136-5p, hsa-miR-1976, hsa-miR-520e-3p, hsa-miR-4274, hsa-miR-6891-5p, hsa-miR-4267, hsa-miR-4506, hsa-miR-92a-2-5p, hsa-miR-665, hsa-miR-21-5p, hsa-miR-378e, hsa-miR-92a-3p, hsa-miR-6750-3p, hsa-miR-6509-3p, hsa-miR-362-3p, hsa-miR-6781-5p, hsa-miR-6874-5p, hsa-miR-148b-3p, hsa-miR-6131, hsa-miR-4460, hsa-miR-548ac, hsa-miR-1226-3p, hsa-miR-25-3p, hsa-miR-324-3p,
hsa-miR-134-3p, hsa-miR-658, hsa-miR-148a-3p, hsa-miR-299-5p, hsa-miR-8069, hsa-miR-576-5p, hsa-miR-513c-3p, hsa-miR-302b-3p, hsa-miR-1301-5p, hsa-miR-6839-5p, hsa-miR-223-5p, hsa-miR-6852-5p, hsa-miR-6124, hsa-miR-203b-3p, hsa-miR-6076, hsa-miR-20a-3p, hsa-miR-4742-5p, hsa-miR-550b-2-5p, hsa-miR-1279, hsa-miR-4436b-3p, hsa-miR-99b-5p, hsa-miR-4282, hsa-miR-4253, hsa-miR-6847-3p, hsa-miR-5003-5p,
hsa-miR-5093, hsa-miR-6818-5p, hsa-miR-3664-3p, hsa-miR-6762-3p, hsa-miR-6089, hsa-miR-5088-3p, hsa-miR-2110, hsa-miR-10a-5p, hsa-miR-607, hsa-miR-124-5p, hsa-miR-3685, hsa-miR-133a-5p, hsa-miR-219b-5p, hsa-miR-4423-3p, hsa-miR-6756-3p, hsa-miR-3179, hsa-miR-5092, hsa-miR-1910-3p, hsa-miR-127-3p, hsa-miR-4762-3p, hsa-miR-3529-5p, hsa-miR-6779-3p, hsa-miR-190a-3p, hsa-miR-4537, hsa-miR-4717-3p,
hsa-miR-519c-3p, hsa-miR-762, hsa-miR-3609, hsa-miR-7160-3p, hsa-miR-4710, hsa-miR-122-3p, hsa-miR-7114-3p, hsa-miR-640, hsa-miR-3188, hsa-miR-4668-5p, hsa-miR-3143, hsa-miR-4307, hsa-miR-412-5p, hsa-miR-924, hsa-miR-4722-3p, hsa-miR-1299, hsa-miR-196a-5p, hsa-miR-1290, hsa-miR-4694-3p, hsa-miR-770-5p, hsa-miR-6748-5p, hsa-miR-1208, hsa-miR-885-5p, hsa-miR-6871-5p, hsa-miR-4646-5p,
hsa-miR-5189-5p, hsa-miR-769-5p, hsa-miR-130b-5p, hsa-miR-4786-5p, hsa-miR-6880-5p, hsa-miR-3614-5p, hsa-miR-338-5p, hsa-miR-766-5p, hsa-miR-887-5p, hsa-miR-195-5p, hsa-miR-5693, hsa-miR-708-3p, hsa-miR-548ba, hsa-miR-361-3p, hsa-miR-130b-3p, hsa-miR-548e-3p, hsa-miR-219b-3p, hsa-miR-6514-5p, hsa-miR-3202, hsa-miR-7152-5p, hsa-miR-3689b-3p, hsa-miR-373-3p, hsa-miR-216b-3p, hsa-miR-5703, hsa-miR-6516-3p,
hsa-miR-4712-5p, hsa-miR-7157-5p, hsa-miR-3714, hsa-miR-5690, hsa-miR-6878-3p, hsa-miR-510-5p, hsa-miR-6129, hsa-miR-3677-5p, hsa-miR-339-5p, hsa-miR-6877-5p, hsa-miR-4725-3p, hsa-miR-424-5p, hsa-miR-548u, hsa-miR-663a, hsa-miR-372-5p, hsa-miR-29b-1-5p, hsa-miR-3688-3p, hsa-miR-3622a-5p, hsa-miR-4251, hsa-miR-8082, hsa-miR-8057, hsa-miR-1914-5p, hsa-miR-4464, hsa-miR-4454, hsa-miR-7-1-3p,
hsa-miR-5002-5p, hsa-miR-1295b-3p, hsa-miR-30c-5p, hsa-miR-1193, hsa-miR-577, hsa-miR-6881-3p, hsa-miR-548aw, hsa-miR-578, hsa-miR-516b-5p, hsa-miR-4774-5p, hsa-miR-374a-5p, hsa-miR-4300, hsa-miR-1915-3p, hsa-miR-302a-3p, hsa-miR-520d-3p, hsa-miR-4691-5p, hsa-miR-182-5p, hsa-miR-16-5p, hsa-miR-6760-3p, hsa-miR-548x-3p, hsa-miR-5008-5p, hsa-miR-4711-3p, hsa-miR-4684-5p, hsa-miR-1297, hsa-miR-6769a-5p,
hsa-miR-6736-3p, hsa-miR-6873-5p, hsa-miR-128-3p, hsa-miR-4266, hsa-miR-6807-5p, hsa-miR-3136-5p, hsa-miR-4503, hsa-miR-455-5p, hsa-miR-193b-3p, hsa-miR-589-3p, hsa-miR-128-1-5p, hsa-miR-6874-3p, hsa-miR-6747-3p, hsa-miR-4643, hsa-miR-152-3p, hsa-miR-4645-5p, hsa-miR-7844-5p, hsa-miR-3173-3p
